Organism: Bos taurus
Source: Gene Ontology annotations
Aspect: biological process
Evidence codes: IEA electronic annotation

Genes annotated directly (1):
- ATP7A: involved in, IEA

GO term: copper ion export
The directed movement of copper ions out of a cell or organelle.
Identifier: GO:0060003
Synonyms: copper export
Parent terms: is a copper ion transmembrane transport
